Compound: KT5720
Species: Homo sapiens
Database: DSigDB
Evidence: kinase inhibitor profiling, MRC panel

Targets (11):
- AURKB (aurora kinase B): 14.0% of control activity at 1.00uM
- AURKC (aurora kinase C): 15.0% of control activity at 1.00uM
- BRSK2 (BR serine/threonine kinase 2): 14.0% of control activity at 1.00uM
- MELK (maternal embryonic leucine zipper kinase): 14.0% of control activity at 1.00uM
- MKNK2 (MAPK interacting serine/threonine kinase 2): 13.0% of control activity at 1.00uM
- PDK1 (pyruvate dehydrogenase kinase 1): 3.0% of control activity at 1.00uM
- PHKA2 (phosphorylase kinase regulatory subunit alpha 2): 5.0% of control activity at 1.00uM
- PIM3 (Pim-3 proto-oncogene, serine/threonine kinase): 7.0% of control activity at 1.00uM
- PKN2 (protein kinase N2): 10.0% of control activity at 1.00uM
- PRKAA2 (protein kinase AMP-activated catalytic subunit alpha 2): 15.0% of control activity at 1.00uM
- PRKD1 (protein kinase D1): 12.0% of control activity at 1.00uM
